# post-Golgi vesicle-mediated transport (GO:0006892)

Organism: Homo sapiens
Source: miEAA, GO Annotations indirect mature

microRNAs (344):
hsa-miR-513a-3p, hsa-miR-4685-3p, hsa-miR-1301-3p, hsa-miR-548c-3p, hsa-miR-7160-5p, hsa-miR-6131, hsa-miR-320e, hsa-miR-4795-3p, hsa-miR-4485-5p, hsa-miR-6756-3p, hsa-miR-1227-5p, hsa-miR-1-3p, hsa-miR-4739, hsa-miR-5698, hsa-miR-3616-5p, hsa-miR-4645-3p, hsa-miR-6736-3p, hsa-miR-145-5p, hsa-miR-219b-3p, hsa-miR-320a-3p, hsa-miR-3613-3p, hsa-miR-5009-5p, hsa-miR-6887-5p, hsa-miR-15b-5p, hsa-miR-548e-5p,
hsa-miR-181c-5p, hsa-miR-519d-5p, hsa-miR-6893-5p, hsa-miR-1245a, hsa-miR-4716-3p, hsa-miR-25-5p, hsa-miR-548am-3p, hsa-miR-6815-5p, hsa-miR-103a-2-5p, hsa-miR-526b-5p, hsa-miR-378a-5p, hsa-miR-6747-5p, hsa-miR-938, hsa-miR-548x-3p, hsa-miR-580-3p, hsa-let-7f-5p, hsa-miR-3662, hsa-miR-433-3p, hsa-miR-6809-5p, hsa-miR-7113-5p, hsa-miR-6879-5p, hsa-miR-493-5p, hsa-miR-561-3p, hsa-miR-4755-5p, hsa-miR-4694-3p,
hsa-miR-5582-3p, hsa-miR-663b, hsa-miR-6885-5p, hsa-miR-6754-5p, hsa-miR-4446-5p, hsa-miR-6799-3p, hsa-miR-150-5p, hsa-miR-141-5p, hsa-miR-649, hsa-miR-877-3p, hsa-miR-130a-3p, hsa-miR-6780b-3p, hsa-miR-328-3p, hsa-miR-4768-3p, hsa-miR-4756-3p, hsa-miR-7852-3p, hsa-miR-320b, hsa-miR-93-5p, hsa-miR-1915-3p, hsa-miR-3148, hsa-miR-598-3p, hsa-miR-3664-3p, hsa-miR-891a-3p, hsa-miR-2467-3p, hsa-miR-511-3p,
hsa-miR-548h-3p, hsa-miR-3124-3p, hsa-miR-4441, hsa-miR-8063, hsa-miR-548z, hsa-miR-367-3p, hsa-miR-6749-3p, hsa-miR-4709-3p, hsa-miR-6808-5p, hsa-miR-6838-5p, hsa-miR-9500, hsa-miR-6840-3p, hsa-miR-590-3p, hsa-miR-5195-5p, hsa-miR-142-3p, hsa-miR-4262, hsa-miR-153-5p, hsa-miR-519b-3p, hsa-miR-6830-3p, hsa-miR-5194, hsa-miR-490-3p, hsa-miR-1268a, hsa-miR-7843-5p, hsa-miR-320d, hsa-miR-503-5p,
hsa-miR-512-5p, hsa-miR-4726-3p, hsa-miR-3173-5p, hsa-miR-922, hsa-miR-5088-3p, hsa-miR-651-5p, hsa-miR-6854-5p, hsa-miR-940, hsa-miR-4433a-3p, hsa-miR-3196, hsa-miR-3916, hsa-miR-132-3p, hsa-miR-377-3p, hsa-miR-6816-5p, hsa-miR-126-5p, hsa-miR-6859-5p, hsa-miR-4632-5p, hsa-miR-18a-3p, hsa-miR-127-5p, hsa-miR-548aq-3p, hsa-miR-500a-5p, hsa-miR-103a-3p, hsa-miR-1291, hsa-miR-5589-5p, hsa-miR-6867-5p,
hsa-miR-4524a-5p, hsa-miR-181a-5p, hsa-miR-765, hsa-miR-4695-5p, hsa-miR-3184-5p, hsa-miR-548ac, hsa-miR-6795-5p, hsa-miR-615-3p, hsa-miR-20b-5p, hsa-miR-4773, hsa-miR-144-3p, hsa-miR-4270, hsa-miR-5579-3p, hsa-miR-124-3p, hsa-miR-7108-5p, hsa-miR-7109-5p, hsa-miR-3929, hsa-miR-485-3p, hsa-miR-629-3p, hsa-miR-4429, hsa-miR-548ah-3p, hsa-miR-658, hsa-miR-5571-5p, hsa-miR-8058, hsa-miR-642b-3p,
hsa-miR-216b-5p, hsa-miR-607, hsa-miR-3714, hsa-miR-1281, hsa-miR-888-5p, hsa-miR-642a-5p, hsa-miR-34a-5p, hsa-miR-5695, hsa-miR-3133, hsa-let-7g-3p, hsa-miR-4691-5p, hsa-miR-519c-3p, hsa-miR-4761-3p, hsa-miR-6753-5p, hsa-miR-4667-3p, hsa-miR-3180-3p, hsa-miR-6778-3p, hsa-miR-3646, hsa-miR-6794-5p, hsa-miR-4778-3p, hsa-miR-1200, hsa-miR-513c-3p, hsa-miR-548ae-3p, hsa-miR-6752-5p, hsa-miR-7-5p,
hsa-miR-15a-5p, hsa-miR-6870-5p, hsa-miR-5007-3p, hsa-miR-1470, hsa-miR-6764-5p, hsa-miR-3125, hsa-miR-574-5p, hsa-miR-1321, hsa-miR-193b-3p, hsa-miR-548j-3p, hsa-miR-6884-3p, hsa-miR-4538, hsa-miR-4519, hsa-miR-423-5p, hsa-miR-497-5p, hsa-miR-6734-3p, hsa-miR-6875-5p, hsa-miR-3663-5p, hsa-miR-573, hsa-miR-656-3p, hsa-miR-6765-3p, hsa-miR-646, hsa-miR-6873-5p, hsa-miR-4660, hsa-miR-4478,
hsa-miR-320c, hsa-miR-3668, hsa-miR-6848-3p, hsa-miR-23a-3p, hsa-miR-4698, hsa-let-7a-5p, hsa-miR-181d-5p, hsa-miR-4455, hsa-miR-1226-3p, hsa-miR-32-5p, hsa-miR-892c-5p, hsa-miR-145-3p, hsa-miR-4733-5p, hsa-miR-3944-5p, hsa-miR-3919, hsa-miR-21-5p, hsa-miR-328-5p, hsa-miR-1256, hsa-miR-4784, hsa-miR-2116-3p, hsa-miR-3606-3p, hsa-miR-1260b, hsa-miR-3650, hsa-miR-106a-5p, hsa-miR-16-5p,
hsa-miR-4507, hsa-miR-1229-3p, hsa-miR-4708-3p, hsa-miR-424-5p, hsa-miR-6499-3p, hsa-miR-25-3p, hsa-miR-8068, hsa-miR-5047, hsa-miR-4436b-3p, hsa-miR-4766-5p, hsa-miR-132-5p, hsa-miR-6868-3p, hsa-miR-526b-3p, hsa-miR-510-5p, hsa-miR-4480, hsa-miR-223-5p, hsa-miR-4722-5p, hsa-miR-644a, hsa-miR-3140-5p, hsa-let-7a-2-3p, hsa-miR-6851-3p, hsa-miR-642a-3p, hsa-miR-4700-3p, hsa-miR-186-5p, hsa-miR-6134,
hsa-miR-6735-3p, hsa-miR-515-5p, hsa-miR-711, hsa-miR-744-5p, hsa-miR-4713-5p, hsa-miR-5006-3p, hsa-miR-519a-3p, hsa-miR-335-5p, hsa-miR-548d-3p, hsa-miR-567, hsa-miR-5586-3p, hsa-miR-519d-3p, hsa-miR-548aj-3p, hsa-miR-6881-3p, hsa-miR-1976, hsa-miR-17-5p, hsa-miR-8079, hsa-miR-4280, hsa-miR-106b-5p, hsa-miR-4723-5p, hsa-miR-297, hsa-miR-4260, hsa-miR-3180, hsa-miR-195-5p, hsa-miR-605-3p,
hsa-miR-155-5p, hsa-miR-4703-3p, hsa-miR-7111-5p, hsa-let-7c-3p, hsa-miR-3612, hsa-miR-6073, hsa-miR-885-3p, hsa-miR-1303, hsa-miR-3934-3p, hsa-miR-92a-1-5p, hsa-miR-519e-5p, hsa-miR-4302, hsa-miR-6865-5p, hsa-miR-650, hsa-miR-24-3p, hsa-miR-302f, hsa-miR-7110-5p, hsa-miR-6875-3p, hsa-miR-4287, hsa-miR-1914-3p, hsa-miR-4680-5p, hsa-miR-552-5p, hsa-miR-6792-3p, hsa-miR-6775-3p, hsa-miR-4753-3p,
hsa-miR-4795-5p, hsa-miR-6886-3p, hsa-miR-1260a, hsa-miR-6780a-3p, hsa-miR-363-3p, hsa-miR-6843-3p, hsa-miR-551b-5p, hsa-miR-149-5p, hsa-miR-4756-5p, hsa-miR-181b-5p, hsa-miR-4453, hsa-miR-6752-3p, hsa-miR-3150b-3p, hsa-miR-1224-3p, hsa-miR-34a-3p, hsa-miR-3667-3p, hsa-let-7b-5p, hsa-miR-6502-3p, hsa-miR-7111-3p, hsa-miR-1268b, hsa-miR-484, hsa-miR-708-3p, hsa-miR-6734-5p, hsa-miR-92b-3p, hsa-miR-5586-5p,
hsa-miR-3177-5p, hsa-miR-6842-5p, hsa-miR-488-3p, hsa-miR-1279, hsa-miR-485-5p, hsa-miR-3940-5p, hsa-miR-98-5p, hsa-miR-3674, hsa-miR-6867-3p, hsa-miR-6735-5p, hsa-miR-4524b-5p, hsa-miR-130b-5p, hsa-miR-371a-5p, hsa-miR-130b-3p, hsa-miR-665, hsa-miR-20a-5p, hsa-miR-92a-3p, hsa-miR-548bb-3p, hsa-miR-6738-5p
